# aldehyde catabolic process

Organism: Danio rerio
Source: Gene Ontology annotations
Aspect: biological process
Evidence codes: IEA electronic annotation

The chemical reactions and pathways resulting in the breakdown of aldehydes, any organic compound with the formula R-CH=O.

Genes annotated directly (2):
- akr1a1b (aldo-keto reductase family 1, member A1b (aldehyde reductase)): involved in, IEA
- akr1a1a (aldo-keto reductase family 1, member A1a (aldehyde reductase)): involved in, IEA

Further genes annotated to more specific terms (6):
- pnkd (PNKD metallo-beta-lactamase domain containing)
- park7 (parkinson protein 7)
- hoga1 (4-hydroxy-2-oxoglutarate aldolase 1)
- gatd1 (glutamine amidotransferase class 1 domain containing 1)
- hagh (hydroxyacylglutathione hydrolase)
- adh5l (alcohol dehydrogenase 5-like)

Identifier: GO:0046185
Synonyms: aldehyde breakdown; aldehyde catabolism; aldehyde degradation
Parent terms: is a aldehyde metabolic process; is a catabolic process
Child terms with annotated genes: glyoxylate catabolic process (1); formaldehyde catabolic process (1); methylglyoxal catabolic process (4); glyoxal catabolic process (1)
